Organism: Homo sapiens
Source: ChEA3 tissue library, retina
Content: genes co-expressed with the factor in samples of this tissue

Co-expressed genes (300):
HMGN1P14, PPM1N, FOXD4L1, MYOT, RP11-706C16.13, RP3-481F12.1, RP13-395E19.4, AP000648.6, ARAFP3, FOXD4, RP11-269M20.2, RP11-1217F2.22, CAV3, RP4-668E10.2, ROBO2P1, AL162151.3, DEFB133, TRIAP1P1, NIPA2P1, DUX4L1, DUX4L2, DUX4L3, DUX4L5, DUX4L6, RP11-415H23.4,
CTD-2560C21.1, RP11-484M3.5, RPS3AP17, RP4-668E10.3, PFN1P3, NDUFAF4P4, KNOP1P4, RP11-499P1.1, AC006499.4, EIF4A1P11, RP11-270L13.1, AC068135.1, NPFF, RP11-819M15.1, RP11-32P22.1, OR2W6P, RP4-735N21.1, RP11-641C17.4, RP1-62D2.4, ZNF679, SHISAL2B, ACTL8, FKBP1AP3, AC080002.1, UROC1,
CRISP2, CTD-2007F2.1, CTD-2108O9.4, RP11-746P2.6, RP11-556G22.1, RP11-534P19.1, PGAM1P10, RPL7L1P2, RP11-310A13.2, IL2, FMO7P, RP11-735A19.2, RP4-581O6.1, RP11-173E2.1, RP11-293G6__B.8, CTD-2526L21.3, RP11-423F24.3, MTCO3P15, ADPRHL1, RP11-49G2.4, RP11-288D15.1, RP11-393M18.5, RP11-275A14.1, AMN, TRIM51CP,
RP11-641C17.3, CFHR4, BCDIN3D, MROH9, RP11-432M8.8, KLRG2, CCNL2P1, RP13-225O21.5, RP11-365D9.1, RP11-373A6.1, ZC3H11B, GPR35, KCNF1, RP11-577H5.1, TPMTP2, CNN2P10, MYOZ1, RP11-261B23.1, ARL2BPP4, SLC66A2P1, DHFRP2, H1-6, AC090625.1, NUDT19P5, MTND1P36,
OR13Z3P, GTF3AP5, OR2B2, RAP1BP2, CALHM6, CTD-2270N23.1, RP11-432I13.6, SNX18P25, CBLIF, PRAMEF26, RPL7P39, AC006499.1, PRPS1P1, DUTP6, TSACC, PRAMEF9, RPS15AP3, RP11-18B3.2, FMO8P, RP1-66H9.1, RP11-406H23.5, LYPD2, RP11-478C6.2, MTND5P40, U91328.2,
TGIF2P1, VENTXP3, RP11-480G3.1, RP11-810D13.1, NR5A1, RP11-592H6.3, DUTP1, RP11-432I13.5, CRYZP2, RP11-10A2.1, GJC2, RCC2P6, TRIM60P17, RP11-43P5.1, COQ10BP2, RP11-956A19.1, MTATP6P30, HMGB1P46, RP11-708L7.9, RP11-324E6.4, MMP23B, C9orf43, GS1-124K5.8, RBPMS2P1, CTD-2278B20.1,
RPS7P7, DUX4L50, RP11-436M15.1, FXNP2, AC090945.1, RP11-119H12.5, CTD-2651C21.3, PPIHP1, RP11-602M11.4, FMO10P, RP11-224O19.4, MTCO1P15, RP11-367O10.1, RP11-1365D11.1, CTB-56J15.1, RPL5P8, ANKRD23, RP11-39E3.4, RP11-651K21.1, RP11-535M15.2, H4C10P, CTD-2266L18.1, CH17-270A2.2, RP11-293A21.2, MARK2P15,
RPSAP23, ADH5P3, AC079355.1, CTD-2285G11.1, CYCSP29, ABCF2P2, EDDM3CP, RP1-102G20.4, RP11-39E3.5, OR13Z1P, RP11-313C15.2, MYL11, RP11-165N19.2, RP11-241F15.10, LRRIQ3, RP11-613M10.8, FRG1KP, C10orf105, SMC6, HTR6, TCF24, SHLD2P2, MTATP6P15, ENPP7P4, SLC2A2,
COX15, NMD3P1, SLC44A1, FSCN1P1, RP13-395E19.2, C3orf80, RP11-214O14.1, HNRNPLP2, RP11-134G8.2, SUMO2P14, SNRPBP1, C1GALT1C1L, CTC-422A18.2, DPRXP2, GPT, RP11-261B23.2, RP4-595K12.1, RP11-2H8.4, AL135791.1, ASCL5, RP11-351E7.2, OSBPL9P5, PCDHGA1, OR13A1, RP11-445P19.2,
HAUS1P3, APOBEC2, RPA2P1, FDPSP1, IGHJ2, RP11-5A11.2, RP11-119H12.4, LMO1, RPL30P7, SNRPGP1, GPR151, C1DP1, SSU72L6, LRRC26, H2AC1, PSMA3P1, OR5H4P, RAMACL, RP11-458I4.2, RP11-508N12.3, KRT18P6, AC005229.5, RP11-11N6.1, RP11-479I16.2, PFN1P12,
AC131097.4, PALD1, MYOZ2, SAP18P2, RP11-746P2.3, RP11-493G17.4, RP11-316M21.9, HMGN1P5, MYOD1, CCDC192, SLC29A3, RP3-366N23.4, RP11-72K17.1, EIF1P1, RPL4P2, MYL1, VDAC1P7, SLX9P1, ACTC1, RBBP4P1, TNNT3, RP11-71H17.1, GAPDHP62, AC243790.1, GABRA5,
TMEM89, RP11-366M4.14, RPL35AP23, MTCO2P15, PCDHA5, CTD-2545G14.7, RP11-449H3.2, RP11-296O14.2, RP11-405P11.1, TNNI2, POMC, STAC3, RP11-27I1.4, MS4A13, OR8B5P, BRD7P4, RP11-422P24.9, DOCK8-AS1, RP11-430C7.2, ALDH7A1P2, PCDHGB1, RP11-567G24.1, CKM, APOM, ACTA1

Transcription factor: MYOG (myogenin)
